Organism: Homo sapiens
Source: Harmonizome dataset HMDB Metabolites of Enzymes
Set type: metabolite
Association: protein-metabolite associations by manual literature curation
Measurement: association by literature curation

Genes (34):
- APOA1 (apolipoprotein A1)
- APOA4 (apolipoprotein A4)
- APOA5 (apolipoprotein A5)
- APOB (apolipoprotein B)
- APOC3 (apolipoprotein C3)
- APOE (apolipoprotein E)
- CD36 (CD36 molecule (CD36 blood group))
- CEL (carboxyl ester lipase)
- CES1 (carboxylesterase 1)
- CETP (cholesteryl ester transfer protein)
- CPT1A (carnitine palmitoyltransferase 1A)
- CPT1B (carnitine palmitoyltransferase 1B)
- CPT2 (carnitine palmitoyltransferase 2)
- DGAT1 (diacylglycerol O-acyltransferase 1)
- DGAT2 (diacylglycerol O-acyltransferase 2)
- LIPA (lipase A, lysosomal acid type)
- LIPC (lipase C, hepatic type)
- LIPE (lipase E, hormone sensitive type)
- LIPF (lipase F, gastric type)
- LIPG (lipase G, endothelial type)
- LPL (lipoprotein lipase)
- MGLL (monoglyceride lipase)
- MOGAT1 (monoacylglycerol O-acyltransferase 1)
- MOGAT2 (monoacylglycerol O-acyltransferase 2)
- MOGAT3 (monoacylglycerol O-acyltransferase 3)
- MTTP (microsomal triglyceride transfer protein)
- P4HB (prolyl 4-hydroxylase subunit beta)
- PLB1 (phospholipase B1)
- PNLIP (pancreatic lipase)
- PNLIPRP1 (pancreatic lipase related protein 1)
- PNLIPRP2 (pancreatic lipase related protein 2 (gene/pseudogene))
- PNPLA3 (patatin like domain 3, 1-acylglycerol-3-phosphate O-acyltransferase)
- PNPLA4 (patatin like domain 4, phospholipase and triacylglycerol lipase)
- SLC27A1 (solute carrier family 27 member 1)

Set: TG(22:5(7Z,10Z,13Z,16Z,19Z)/18:4(6Z,9Z,12Z,15Z)/22:5(7Z,10Z,13Z,16Z,19Z))
Link: http://www.hmdb.ca/metabolites/HMDB55876
